Organism: Homo sapiens
Source: miEAA, GO Annotations indirect mature

microRNAs (226):
hsa-miR-6788-5p, hsa-miR-548z, hsa-miR-373-3p, hsa-miR-7855-5p, hsa-miR-1234-3p, hsa-miR-519d-3p, hsa-miR-30e-3p, hsa-miR-3612, hsa-miR-595, hsa-miR-548as-3p, hsa-miR-6799-5p, hsa-miR-3689c, hsa-miR-6778-3p, hsa-miR-665, hsa-miR-520b-3p, hsa-miR-766-5p, hsa-miR-6807-5p, hsa-miR-3190-5p, hsa-miR-30b-3p, hsa-miR-4725-5p, hsa-miR-342-3p, hsa-miR-6788-3p, hsa-miR-6720-5p, hsa-miR-152-3p, hsa-miR-7851-3p,
hsa-miR-6748-5p, hsa-miR-4665-3p, hsa-miR-216b-5p, hsa-miR-6756-5p, hsa-miR-4293, hsa-miR-331-3p, hsa-miR-6885-5p, hsa-miR-6773-5p, hsa-miR-3165, hsa-miR-6785-5p, hsa-miR-302a-3p, hsa-miR-328-5p, hsa-miR-6887-5p, hsa-miR-218-5p, hsa-miR-5699-3p, hsa-miR-3187-5p, hsa-miR-4252, hsa-miR-658, hsa-miR-3198, hsa-let-7b-5p, hsa-miR-4768-3p, hsa-miR-514a-3p, hsa-miR-1285-3p, hsa-miR-339-5p, hsa-miR-6840-3p,
hsa-miR-6745, hsa-miR-216a-5p, hsa-miR-450a-1-3p, hsa-miR-612, hsa-miR-30c-1-3p, hsa-miR-7703, hsa-miR-520f-3p, hsa-miR-508-5p, hsa-miR-153-5p, hsa-miR-6124, hsa-miR-485-5p, hsa-miR-6724-5p, hsa-miR-1827, hsa-miR-3689a-3p, hsa-miR-377-5p, hsa-miR-27b-3p, hsa-miR-4739, hsa-miR-548s, hsa-miR-106b-5p, hsa-miR-4447, hsa-miR-4309, hsa-miR-1228-3p, hsa-miR-9-5p, hsa-miR-7106-5p, hsa-miR-4267,
hsa-miR-4276, hsa-miR-27a-3p, hsa-miR-15a-5p, hsa-miR-3151-5p, hsa-miR-4793-3p, hsa-miR-6787-3p, hsa-miR-766-3p, hsa-miR-16-5p, hsa-miR-3926, hsa-miR-520g-3p, hsa-miR-1293, hsa-miR-365b-3p, hsa-miR-124-3p, hsa-miR-4472, hsa-miR-93-5p, hsa-miR-1910-3p, hsa-miR-1289, hsa-miR-6849-3p, hsa-miR-6086, hsa-miR-6513-5p, hsa-miR-122-5p, hsa-miR-106a-5p, hsa-miR-10a-5p, hsa-miR-15b-5p, hsa-miR-548d-3p,
hsa-miR-17-5p, hsa-miR-4695-5p, hsa-miR-5189-5p, hsa-miR-514b-3p, hsa-miR-383-3p, hsa-miR-155-5p, hsa-miR-195-5p, hsa-miR-6851-5p, hsa-miR-6512-3p, hsa-miR-6854-5p, hsa-miR-25-5p, hsa-miR-5196-5p, hsa-miR-4474-3p, hsa-miR-92a-3p, hsa-miR-6769b-5p, hsa-miR-302d-3p, hsa-miR-520e-3p, hsa-miR-302b-3p, hsa-miR-7977, hsa-miR-4510, hsa-miR-26b-5p, hsa-miR-490-3p, hsa-miR-150-5p, hsa-miR-548ac, hsa-miR-6795-5p,
hsa-miR-548bb-3p, hsa-miR-3148, hsa-miR-619-5p, hsa-miR-4649-3p, hsa-miR-7107-5p, hsa-miR-10b-5p, hsa-miR-4537, hsa-miR-148a-3p, hsa-miR-6134, hsa-miR-302c-3p, hsa-miR-363-5p, hsa-miR-6742-5p, hsa-miR-423-5p, hsa-miR-1247-3p, hsa-miR-5694, hsa-miR-3065-3p, hsa-miR-372-3p, hsa-miR-6780a-5p, hsa-miR-186-3p, hsa-miR-769-5p, hsa-miR-6880-5p, hsa-miR-4284, hsa-miR-6129, hsa-miR-650, hsa-miR-6766-5p,
hsa-miR-661, hsa-miR-3913-5p, hsa-miR-219b-3p, hsa-miR-548h-3p, hsa-miR-30a-3p, hsa-miR-1321, hsa-miR-520a-3p, hsa-miR-3122, hsa-miR-887-5p, hsa-miR-4421, hsa-miR-6779-5p, hsa-miR-3667-5p, hsa-miR-6511a-5p, hsa-miR-520d-3p, hsa-miR-3689b-3p, hsa-miR-4728-5p, hsa-miR-2467-3p, hsa-miR-6883-5p, hsa-miR-520h, hsa-miR-335-5p, hsa-miR-615-3p, hsa-miR-4294, hsa-miR-3123, hsa-miR-3919, hsa-miR-939-3p,
hsa-miR-636, hsa-miR-6860, hsa-miR-526b-3p, hsa-miR-7109-5p, hsa-miR-29b-3p, hsa-miR-6133, hsa-miR-5186, hsa-miR-7160-3p, hsa-miR-30c-2-3p, hsa-miR-20b-5p, hsa-miR-6514-5p, hsa-miR-6796-5p, hsa-miR-6127, hsa-miR-6130, hsa-miR-365a-3p, hsa-miR-4747-5p, hsa-miR-6499-3p, hsa-miR-489-3p, hsa-miR-589-3p, hsa-miR-24-3p, hsa-miR-5004-3p, hsa-miR-6730-5p, hsa-miR-302e, hsa-miR-491-5p, hsa-miR-6771-3p,
hsa-miR-148b-3p, hsa-miR-1273h-5p, hsa-miR-7847-3p, hsa-miR-3689d, hsa-miR-20a-5p, hsa-miR-205-3p, hsa-miR-30d-3p, hsa-miR-6873-5p, hsa-miR-432-3p, hsa-miR-302f, hsa-miR-92b-5p, hsa-miR-455-3p, hsa-miR-4433a-3p, hsa-miR-196a-3p, hsa-miR-3192-5p, hsa-miR-26a-5p, hsa-miR-6516-5p, hsa-miR-4483, hsa-miR-4802-3p, hsa-miR-6769a-5p, hsa-miR-4756-5p, hsa-miR-6867-5p, hsa-miR-520c-3p, hsa-miR-129-5p, hsa-miR-149-3p,
hsa-miR-511-3p

microRNA set: fatty acid catabolic process (GO:0009062)
